Pathway: Gefitinib Action Pathway
Species: Homo sapiens
Database: SMPDB, Enrichment Map gene sets
Identifier: SMP0000473

Genes (1):
- EGFR (epidermal growth factor receptor)
